floor plate morphogenesis (GO:0033505)
Mus musculus, miEAA, GO Annotations indirect mature

microRNAs (4):
mmu-miR-466f-3p mmu-miR-466n-3p mmu-miR-467f mmu-miR-669m-3p
